Gene set: fibrinogen
Species: Homo sapiens
Database: Harmonizome dataset GeneRIF Biological Term Annotations
Description: A highly soluble, elongated protein complex found in blood plasma and involved in clot formation. It is converted into fibrin monomer by the action of thrombin. In the mouse, fibrinogen is a hexamer, 46 nm long and 9 nm maximal diameter, containing two sets of nonidentical chains (alpha, beta, and gamma) linked together by disulfide bonds. (Gene Ontology, GO_0005577)
Set type: biological term
Association: gene-biological term associations from literature-supported statements describing functions of genes
Measurement: association by literature curation

Genes (131):
- PLAUR (plasminogen activator, urokinase receptor)
- NOS3 (nitric oxide synthase 3)
- DAB2 (DAB adaptor protein 2)
- FGA (fibrinogen alpha chain)
- MUC1 (mucin 1, cell surface associated)
- ENO1 (enolase 1)
- FGFR1 (fibroblast growth factor receptor 1)
- ESR2 (estrogen receptor 2)
- GP6 (glycoprotein VI platelet)
- HP (haptoglobin)
- PTK2B (protein tyrosine kinase 2 beta)
- IL4 (interleukin 4)
- FERMT3 (FERM domain containing kindlin 3)
- FYB1 (FYN binding protein 1)
- CRP (C-reactive protein)
- F5 (coagulation factor V)
- ITGB3 (integrin subunit beta 3)
- S100A9 (S100 calcium binding protein A9)
- INS (insulin)
- F13A1 (coagulation factor XIII A chain)
- SELP (selectin P)
- CD44 (CD44 molecule (IN blood group))
- MIR18A (microRNA 18a)
- PPARG (peroxisome proliferator activated receptor gamma)
- ARC (activity regulated cytoskeleton associated protein)
- TIMP1 (TIMP metallopeptidase inhibitor 1)
- ALB (albumin)
- PLG (plasminogen)
- APOA1 (apolipoprotein A1)
- FBLN1 (fibulin 1)
- SRSF1 (serine and arginine rich splicing factor 1)
- CPN1 (carboxypeptidase N subunit 1)
- EFNB1 (ephrin B1)
- P2RY2 (purinergic receptor P2Y2)
- RLN2 (relaxin 2)
- MMP8 (matrix metallopeptidase 8)
- SELPLG (selectin P ligand)
- SRC (SRC proto-oncogene, non-receptor tyrosine kinase)
- C3 (complement C3)
- F2 (coagulation factor II, thrombin)
- SLC4A1 (solute carrier family 4 member 1 (Diego blood group))
- A2M (alpha-2-macroglobulin)
- THBS1 (thrombospondin 1)
- GP1BB (glycoprotein Ib platelet subunit beta)
- KNG1 (kininogen 1)
- NEWENTRY
- APP (amyloid beta precursor protein)
- FGB (fibrinogen beta chain)
- GP9 (glycoprotein IX platelet)
- SPARC (secreted protein acidic and cysteine rich)
- ITGA2 (integrin subunit alpha 2)
- APOE (apolipoprotein E)
- ITGB1 (integrin subunit beta 1)
- C4BPA (complement component 4 binding protein alpha)
- FCN1 (ficolin 1)
- VCL (vinculin)
- MASP1 (MBL associated serine protease 1)
- EPHB1 (EPH receptor B1)
- IL1A (interleukin 1 alpha)
- PADI4 (peptidyl arginine deiminase 4)
- F10 (coagulation factor X)
- LRP1B (LDL receptor related protein 1B)
- TFPI (tissue factor pathway inhibitor)
- CLU (clusterin)
- CPB2 (carboxypeptidase B2)
- MMP9 (matrix metallopeptidase 9)
- PROS1 (protein S)
- APOA5 (apolipoprotein A5)
- FOXA3 (forkhead box A3)
- F7 (coagulation factor VII)
- GP1BA (glycoprotein Ib platelet subunit alpha)
- FGG (fibrinogen gamma chain)
- IL6 (interleukin 6)
- TLR4 (toll like receptor 4)
- ITGB2 (integrin subunit beta 2)
- GP5 (glycoprotein V platelet)
- PSG5 (pregnancy specific beta-1-glycoprotein 5)
- TGM3 (transglutaminase 3)
- PDIA6 (protein disulfide isomerase family A member 6)
- ITGA2B (integrin subunit alpha 2b)
- VWF (von Willebrand factor)
- MAPK1 (mitogen-activated protein kinase 1)
- PLA2G7 (phospholipase A2 group VII)
- FGF1 (fibroblast growth factor 1)
- CFH (complement factor H)
- ICAM1 (intercellular adhesion molecule 1)
- ITGAV (integrin subunit alpha V)
- CD47 (CD47 molecule)
- PLA2G2A (phospholipase A2 group IIA)
- IL1B (interleukin 1 beta)
- SERPINE1 (serpin family E member 1)
- SERPINC1 (serpin family C member 1)
- FOXA2 (forkhead box A2)
- ADIPOQ (adiponectin, C1Q and collagen domain containing)
- PDIA3 (protein disulfide isomerase family A member 3)
- CSK (C-terminal Src kinase)
- FOXA1 (forkhead box A1)
- FGF2 (fibroblast growth factor 2)
- STAT3 (signal transducer and activator of transcription 3)
- PCSK9 (proprotein convertase subtilisin/kexin type 9)
- F12 (coagulation factor XII)
- HABP2 (hyaluronan binding protein 2)
- SERPINF2 (serpin family F member 2)
- NFKB1 (nuclear factor kappa B subunit 1)
- ITGA5 (integrin subunit alpha 5)
- MAPK3 (mitogen-activated protein kinase 3)
- TTR (transthyretin)
- FN1 (fibronectin 1)
- ITGAM (integrin subunit alpha M)
- FSBP (fibrinogen silencer binding protein)
- EPHA4 (EPH receptor A4)
- TMSB4X (thymosin beta 4 X-linked)
- ZPR1 (ZPR1 zinc finger)
- PTPN1 (protein tyrosine phosphatase non-receptor type 1)
- PLAT (plasminogen activator, tissue type)
- CP (ceruloplasmin)
- MMP12 (matrix metallopeptidase 12)
- EGFR (epidermal growth factor receptor)
- F2RL2 (coagulation factor II thrombin receptor like 2)
- IL18 (interleukin 18)
- LPA (lipoprotein(a))
- CD63 (CD63 molecule)
- APCS (amyloid P component, serum)
- CXCL8 (C-X-C motif chemokine ligand 8)
- F13B (coagulation factor XIII B chain)
- PPP2CA (protein phosphatase 2 catalytic subunit alpha)
- TNFRSF11B (TNF receptor superfamily member 11b)
- TNF (tumor necrosis factor)
- ITGAX (integrin subunit alpha X)
- F8 (coagulation factor VIII)
- S100A8 (S100 calcium binding protein A8)
